PMC9528698-NIHMS1835045-supplement-Supp Table 44 1.xlsx-TTN control-Gene TTN
Homo sapiens, Enrichr library Rummagene kinases

Study: PMC9528698
Set type: gene sets mined from supplementary tables of open-access papers
Resource: https://rummagene.com/

Genes (138):
- ABAT (4-aminobutyrate aminotransferase)
- ACACB (acetyl-CoA carboxylase beta)
- ACTC1 (actin alpha cardiac muscle 1)
- ADAMTS10 (ADAM metallopeptidase with thrombospondin type 1 motif 10)
- ADGRG6 (adhesion G protein-coupled receptor G6)
- AFF3 (ALF transcription elongation factor 3)
- ALCAM (activated leukocyte cell adhesion molecule)
- ANKRD1 (ankyrin repeat domain 1)
- ARHGAP42 (Rho GTPase activating protein 42)
- ARHGEF10L (Rho guanine nucleotide exchange factor 10 like)
- ARRDC2 (arrestin domain containing 2)
- BACH2 (BACH transcriptional regulator 2)
- BCL2 (BCL2 apoptosis regulator)
- CALCRL (calcitonin receptor like receptor)
- CAMTA1 (calmodulin binding transcription activator 1)
- CCND3 (cyclin D3)
- CCNY (cyclin Y)
- CELF2 (CUGBP Elav-like family member 2)
- CERS6 (ceramide synthase 6)
- CHKA (choline kinase alpha)
- CHPT1 (choline phosphotransferase 1)
- CLEC4E (C-type lectin domain family 4 member E)
- COL14A1 (collagen type XIV alpha 1 chain)
- CPM (carboxypeptidase M)
- CPSF6 (cleavage and polyadenylation specific factor 6)
- CRISPLD2 (cysteine rich secretory protein LCCL domain containing 2)
- CSGALNACT1 (chondroitin sulfate N-acetylgalactosaminyltransferase 1)
- CTDSPL (CTD small phosphatase like)
- DES (desmin)
- DLGAP2 (DLG associated protein 2)
- DOCK5 (dedicator of cytokinesis 5)
- DPEP2 (dipeptidase 2)
- DTNA (dystrobrevin alpha)
- EBI3 (Epstein-Barr virus induced 3)
- EEF1A2 (eukaryotic translation elongation factor 1 alpha 2)
- EGR1 (early growth response 1)
- ELMO1 (engulfment and cell motility 1)
- ENGASE (endo-beta-N-acetylglucosaminidase)
- FAM111A (FAM111 trypsin like peptidase A)
- FAM117B (family with sequence similarity 117 member B)
- FGD2 (FYVE, RhoGEF and PH domain containing 2)
- FKBP5 (FKBP prolyl isomerase 5)
- FMN1 (formin 1)
- FOXN3 (forkhead box N3)
- FRAT1 (FRAT regulator of Wnt signaling pathway 1)
- GAB1 (GRB2 associated binding protein 1)
- GALNT2 (polypeptide N-acetylgalactosaminyltransferase 2)
- GARNL3 (GTPase activating Rap/RanGAP domain like 3)
- GFOD1 (Gfo/Idh/MocA-like oxidoreductase domain containing 1)
- GLCCI1 (glucocorticoid induced 1)
- GLIS3 (GLIS family zinc finger 3)
- GNB5 (G protein subunit beta 5)
- GPSM1 (G protein signaling modulator 1)
- GRB10 (growth factor receptor bound protein 10)
- HBB (hemoglobin subunit beta)
- HBD (hemoglobin subunit delta)
- HCLS1 (hematopoietic cell-specific Lyn substrate 1)
- HECTD4 (HECT domain E3 ubiquitin protein ligase 4)
- HP1BP3 (heterochromatin protein 1 binding protein 3)
- IGF1R (insulin like growth factor 1 receptor)
- IGSF21 (immunoglobin superfamily member 21)
- IMMP2L (inner mitochondrial membrane peptidase subunit 2)
- INSR (insulin receptor)
- KAT6A (lysine acetyltransferase 6A)
- KCNMA1 (potassium calcium-activated channel subfamily M alpha 1)
- LDLRAD4 (low density lipoprotein receptor class A domain containing 4)
- LMOD2 (leiomodin 2)
- LONRF1 (LON peptidase N-terminal domain and ring finger 1)
- MAN1A1 (mannosidase alpha class 1A member 1)
- MB (myoglobin)
- MEGF6 (multiple EGF like domains 6)
- MRC1 (mannose receptor C-type 1)
- MRPL10 (mitochondrial ribosomal protein L10)
- MS4A14 (membrane spanning 4-domains A14)
- MSI2 (musashi RNA binding protein 2)
- MYL2 (myosin light chain 2)
- NCOA3 (nuclear receptor coactivator 3)
- NHSL1 (NHS like 1)
- NLRP1 (NLR family pyrin domain containing 1)
- NPPB (natriuretic peptide B)
- OGFRL1 (opioid growth factor receptor like 1)
- P2RY12 (purinergic receptor P2Y12)
- PALD1 (phosphatase domain containing paladin 1)
- PDE3B (phosphodiesterase 3B)
- PDE4D (phosphodiesterase 4D)
- PDGFC (platelet derived growth factor C)
- PDK4 (pyruvate dehydrogenase kinase 4)
- PELI2 (pellino E3 ubiquitin protein ligase family member 2)
- PER1 (period circadian regulator 1)
- PHLPP1 (PH domain and leucine rich repeat protein phosphatase 1)
- PICALM (phosphatidylinositol binding clathrin assembly protein)
- PKP2 (plakophilin 2)
- PML (PML nuclear body scaffold)
- PRKCE (protein kinase C epsilon)
- PRKCH (protein kinase C eta)
- PSMA1 (proteasome 20S subunit alpha 1)
- PSME4 (proteasome activator subunit 4)
- PSTPIP2 (proline-serine-threonine phosphatase interacting protein 2)
- RABL2A (RAB, member of RAS oncogene family like 2A)
- RABL2B (RAB, member of RAS oncogene family like 2B)
- RANBP17 (RAN binding protein 17)
- RCAN1 (regulator of calcineurin 1)
- RHOBTB3 (Rho related BTB domain containing 3)
- RIN3 (Ras and Rab interactor 3)
- SDK1 (sidekick cell adhesion molecule 1)
- SESN1 (sestrin 1)
- SH2D4A (SH2 domain containing 4A)
- SH3BP5 (SH3 domain binding protein 5)
- SLC1A3 (solute carrier family 1 member 3)
- SLC25A4 (solute carrier family 25 member 4)
- SMAP2 (small ArfGAP2)
- SMARCA2 (SWI/SNF related BAF chromatin remodeling complex subunit ATPase 2)
- SORT1 (sortilin 1)
- SRGAP1 (SLIT-ROBO Rho GTPase activating protein 1)
- SRGAP2 (SLIT-ROBO Rho GTPase activating protein 2)
- SUPT3H (SPT3 homolog, SAGA and STAGA complex component)
- SYCP3 (synaptonemal complex protein 3)
- TBC1D16 (TBC1 domain family member 16)
- TBXAS1 (thromboxane A synthase 1)
- TCAP (titin-cap)
- TCTN2 (tectonic family member 2)
- TEX2 (testis expressed 2)
- THRB (thyroid hormone receptor beta)
- TLE1 (TLE family member 1, transcriptional corepressor)
- TMC7 (transmembrane channel like 7)
- TPM1 (tropomyosin 1)
- TRPM3 (transient receptor potential cation channel subfamily M member 3)
- TSC22D3 (TSC22 domain family member 3)
- TSHR (thyroid stimulating hormone receptor)
- USP24 (ubiquitin specific peptidase 24)
- WASHC2A (WASH complex subunit 2A)
- WASHC2C (WASH complex subunit 2C)
- WNT5B (Wnt family member 5B)
- ZBTB16 (zinc finger and BTB domain containing 16)
- ZDHHC14 (zDHHC palmitoyltransferase 14)
- ZMIZ1 (zinc finger MIZ-type containing 1)
- ZNF189 (zinc finger protein 189)
- ZNF846 (zinc finger protein 846)
